# placental insufficiency

Organism: Caenorhabditis elegans
Source: Alliance of Genome Resources disease annotations
Evidence codes: IEA electronic annotation

A placenta disease that is characterized by insufficient blood flow to the placenta during pregnancy.

Associated genes (6):
- clc-5 (Clc-like protein 5): implicated via orthology, IEA based on Emp2 (Mmu)
- cyp-29A3 (Cytochrome P450): marker via orthology, IEA based on Cyp19a1 (Rno)
- srp-8 (Serpin domain-containing protein): marker via orthology, IEA based on SERPINE1 (Hsa)
- srp-2 (Serpin domain-containing protein): marker via orthology, IEA based on SERPINE1 (Hsa)
- nmr-2 (Ionotropic glutamate receptor C-terminal domain-containing protein;PBPe domain-containing protein): marker via orthology, IEA based on Grin2a (Rno), Grin2b (Rno)
- nmr-1 (LITAF domain-containing protein): marker via orthology, IEA based on Grin1 (Rno)

Identifier: DOID:3891
Synonyms: placental dysfunction; uteroplacental insufficiency; uteroplacental vascular insufficiency
Parent terms: is a placenta disease
